microRNA set: WP107 Translation Factors
Species: Homo sapiens
Database: miEAA, miRWalk Pathways mature

microRNAs (110):
hsa-let-7a-5p, hsa-let-7b-5p, hsa-let-7c, hsa-let-7c-5p, hsa-let-7e-5p, hsa-let-7f-5p, hsa-let-7g-5p, hsa-miR-1-3p, hsa-miR-100-5p, hsa-miR-106b-5p, hsa-miR-10a-5p, hsa-miR-10b-5p, hsa-miR-1226-3p, hsa-miR-1228-3p, hsa-miR-1229-3p, hsa-miR-124-3p, hsa-miR-125a-5p, hsa-miR-125b-5p, hsa-miR-1260b, hsa-miR-128-3p, hsa-miR-1295a, hsa-miR-1303, hsa-miR-141-3p, hsa-miR-145-5p, hsa-miR-149-5p,
hsa-miR-151a-3p, hsa-miR-155-5p, hsa-miR-15b-5p, hsa-miR-16-5p, hsa-miR-17-5p, hsa-miR-181a-5p, hsa-miR-181b-5p, hsa-miR-185-5p, hsa-miR-186-5p, hsa-miR-18a-3p, hsa-miR-18a-5p, hsa-miR-191-5p, hsa-miR-192-5p, hsa-miR-193b-3p, hsa-miR-196a-5p, hsa-miR-197-3p, hsa-miR-20a-5p, hsa-miR-21-5p, hsa-miR-215-5p, hsa-miR-221-3p, hsa-miR-222-3p, hsa-miR-23b-3p, hsa-miR-23b-5p, hsa-miR-24-3p, hsa-miR-25-3p,
hsa-miR-26a-5p, hsa-miR-26b-5p, hsa-miR-27a-3p, hsa-miR-296-3p, hsa-miR-29a-3p, hsa-miR-30a-5p, hsa-miR-30b-5p, hsa-miR-30c-5p, hsa-miR-30e-5p, hsa-miR-320a-3p, hsa-miR-320c, hsa-miR-324-3p, hsa-miR-331-3p, hsa-miR-335-5p, hsa-miR-339-5p, hsa-miR-340-3p, hsa-miR-342-3p, hsa-miR-342-5p, hsa-miR-345-5p, hsa-miR-34a-5p, hsa-miR-361-3p, hsa-miR-361-5p, hsa-miR-363-3p, hsa-miR-375-3p, hsa-miR-378a-3p,
hsa-miR-378a-5p, hsa-miR-421, hsa-miR-423-3p, hsa-miR-423-5p, hsa-miR-425-5p, hsa-miR-455-3p, hsa-miR-484, hsa-miR-497-5p, hsa-miR-501-5p, hsa-miR-505-3p, hsa-miR-505-5p, hsa-miR-532-3p, hsa-miR-589-3p, hsa-miR-615-3p, hsa-miR-652-3p, hsa-miR-7-5p, hsa-miR-744-5p, hsa-miR-760, hsa-miR-769-3p, hsa-miR-769-5p, hsa-miR-877-3p, hsa-miR-877-5p, hsa-miR-9-5p, hsa-miR-92a-1-5p, hsa-miR-92a-3p,
hsa-miR-92b-3p, hsa-miR-93-3p, hsa-miR-93-5p, hsa-miR-935, hsa-miR-941, hsa-miR-96-5p, hsa-miR-98-5p, hsa-miR-99a-5p, hsa-miR-99b-3p, hsa-miR-99b-5p
